TANNIC ACID
Homo sapiens, Harmonizome dataset DGIdb Drug Targets 2026

Link: https://dgidb.org/results?searchType=drug&searchTerms=TANNIC ACID
Set type: drug
Association: protein-drug associations by data aggregation and curation
Measurement: association by data aggregation

Genes (10):
- ANO1 (anoctamin 1)
- USP2 (ubiquitin specific peptidase 2)
- MEN1 (menin 1)
- L3MBTL1 (L3MBTL histone methyl-lysine binding protein 1)
- KMT2A (lysine methyltransferase 2A)
- APEX1 (apurinic/apyrimidinic endodeoxyribonuclease 1)
- BAZ2B (bromodomain adjacent to zinc finger domain 2B)
- IDH1 (isocitrate dehydrogenase (NADP(+)) 1)
- EHMT2 (euchromatic histone lysine methyltransferase 2)
- AR (androgen receptor)
